Disease: viral pneumonia
Species: Xenopus tropicalis
Database: Alliance of Genome Resources disease annotations
Description: A pneumonia described as an inflammatory illness of the lung commonly caused by viruses such as influenza virus, parainfluenza, adenovirus, rhinovirus, herpes simplex virus, respiratory syncytial virus, hantavirus, and cytomegalovirus.
Identifier: DOID:10533
Synonyms: viral pneumonias
Parent terms: is a pneumonia; is a viral infectious disease
Evidence codes: IEA electronic annotation

Associated genes (6):
- cxcl8b.2 (C-X-C motif chemokine ligand 8b gene 2): marker via orthology, IEA based on Cxcl2 (Rno)
- ccl4 (C-C motif chemokine ligand 4): marker via orthology, IEA based on CCL4 (Hsa)
- tlr9 (toll like receptor 9): implicated via orthology, IEA based on TLR9 (Hsa)
- LOC105946710 (C-C motif chemokine 4 homolog): marker via orthology, IEA based on CCL4 (Hsa)
- cxcl8a.2 (C-X-C motif chemokine ligand 8a gene 2): marker via orthology, IEA based on Cxcl2 (Rno)
- cxcl2 (C-X-C motif chemokine ligand 2): marker via orthology, IEA based on Cxcl1 (Rno)
